Organism: Nakaseomyces glabratus CBS 138
Source: Gene Ontology annotations
Aspect: molecular function
Evidence codes: IEA electronic annotation

Genes annotated directly (1):
- CAGL0J09988g: enables, IEA

Further genes annotated to more specific terms (6):
CAGL0C00517g, CAGL0F08525g, CAGL0K06457g, HMT1, SET1, SET2

GO term: protein methyltransferase activity
Catalysis of the transfer of a methyl group (CH3-) to a protein.
Identifier: GO:0008276
Synonyms: protein methylase activity
Parent terms: is a methyltransferase activity; is a catalytic activity, acting on a protein
Child terms with annotated genes: protein-arginine N-methyltransferase activity (3); protein-lysine N-methyltransferase activity (2); histone methyltransferase activity (2)
